Granulocytopenia
Homo sapiens, Enrichr library Rare Diseases AutoRIF ARCHS4 Predictions

Set type: genes associated with a disease
Resource: https://amp.pharm.mssm.edu/geneshot/

Genes (200):
DOK3, ARHGEF2, SQOR, CORO1A, EMILIN2, NFAM1, THEMIS2, PIK3R5, CHST11, ITGAX, LILRB2, NFKB2, RASSF5, GPR84, TAP1, RPS6KA1, ADORA2A, ELL, ANXA11, NFKBIE, CTSS, ARHGEF1, TLR2, STK40, PARP12,
CSK, EFHD2, STX11, VSIR, EHBP1L1, STAT5A, WAS, TNFRSF1A, OSCAR, FGR, LILRA6, ARHGAP4, NRROS, TCIRG1, MAPKAPK2, CORO7, RXRA, CCR5, LILRB3, KLF13, SHKBP1, PARP10, IL4R, GNAI2, CSF2RB,
FURIN, LGALS9, TLR8, LRRC25, PLEKHO2, CD14, LYN, LRCH4, NBEAL2, NADK, TYK2, RNF19B, RHOG, CFP, C5AR1, MYO9B, TOM1, IRF5, TYROBP, CD53, NUCB1, TBXAS1, MYO1F, VASP, IFNGR2,
TNFAIP2, VAV1, AMPD3, PIK3AP1, CEBPB, TBC1D2B, DOCK2, ARHGAP45, TGFB1, ADGRE5, NCF1, PLEKHO1, NCF4, STXBP2, SMAP2, SIPA1, PLAUR, PRKCD, NPL, SIGLEC1, ACSL1, GMIP, SLC8B1, NOD2, ARAP1,
SLC15A3, PPP1R18, TRIM25, AQP9, OGFR, PTAFR, TNFRSF1B, GRK2, LILRB4, PTPN6, MPEG1, MYD88, MAN2B1, ARHGAP27, HLA-A, DHX58, EHD1, SECTM1, SYK, FERMT3, CNPY3, PPM1M, NCF1B, CCR1, TNIP1,
CYTH4, APOBR, IL17RA, UNC13D, SIGLEC9, HCLS1, SH3BP1, WIPF1, HCK, CD68, GPSM3, LSP1, AOAH, HLA-B, FMNL1, RIN3, ARSA, SIRPA, SLC43A2, GBP2, UNC93B1, BCL3, TNFRSF14, IRF1, LITAF,
LAPTM5, ALOX5, NCF1C, CD4, DNM2, AP5B1, MGAT1, RELB, MYO1G, TICAM1, PARVG, TNFSF13, HK3, ADAM8, SPI1, CYBA, GAK, SBNO2, CYTH1, GRN, FCGRT, IL6R, HLA-E, ZC3H12A, ARRB2,
SUN2, PLCB2, NCKAP1L, PTK2B, NINJ1, ARHGAP30, LILRB1, GRAMD1A, ELF4, LCP1, APBB1IP, RELT, IFI30, TYMP, CTDSP1, NCF2, ICAM1, CTSZ, TMEM127, MX2, IL10RA, TFEB, ADGRE2, PILRA, STAT6
